Organism: Xenopus laevis
Source: Gene Ontology annotations
Aspect: biological process
Evidence codes: IEA electronic annotation; ISS sequence or structural similarity

Genes annotated directly (2):
- ctps1.L (CTP synthase 1 L homeolog): acts upstream of or within, IEA; ISS
- ctps1.S (CTP synthase 1 S homeolog): acts upstream of or within, IEA; ISS

Genes annotated directly: acts upstream of or within, IEA (13):
ctps2.L, nme2.L, nme2.S, nme3.L, nme3.S, nme4.L, nme4.S, nme5.L, nme6.L, nme6.S, nme7.L, nme7.S, nme9.L

Further genes annotated to more specific terms (5):
uckl1.L, uck2.L, uckl1b.S, uck1.S, uck2.S

GO term: CTP biosynthetic process
The chemical reactions and pathways resulting in the formation of CTP, cytidine 5'-triphosphate.
Identifier: GO:0006241
Synonyms: CTP anabolism; CTP biosynthesis; CTP formation; CTP synthesis
Parent terms: is a nucleoside triphosphate biosynthetic process; is a pyrimidine ribonucleoside triphosphate biosynthetic process; is a pyrimidine ribonucleotide biosynthetic process; is a CTP metabolic process
Child terms with annotated genes: 'de novo' CTP biosynthetic process (3); CTP salvage (5)
